structural constituent of nuclear pore
Candida dubliniensis CD36, Gene Ontology annotations

The action of a molecule that contributes to the structural integrity of the nuclear pore complex, a protein-lined channel in the nuclear envelope that allows the transfer of macromolecules.

Identifier: GO:0017056
Synonyms: nucleocytoplasmic transporter activity
Parent terms: is a structural molecule activity
Aspect: molecular function
Evidence codes: IEA electronic annotation

Genes annotated directly (1):
- NUP82 (linker nucleoporin): enables, IEA
